Organism: Saccharomyces cerevisiae S288C
Source: Saccharomyces Genome Database phenotype annotations

Genes whose perturbation gives this phenotype (1):
- TIM23 (protein transporter TIM23): conditional, classical genetics, several alleles tested at various growth conditions PMID:10995434

Phenotype: respiratory metabolism: decreased (ethanol | glycerol)
Parent terms: is a respiratory metabolism: decreased
